Set: rpd3l complex
Species: Homo sapiens
Database: Harmonizome dataset COMPARTMENTS Text-mining Protein Localization Evidence Scores
Description: A histone deacetylase complex which deacetylates histones across gene coding regions. Composed of a catalytic histone deacetylase subunit, an Sds-3 family protein, a SIN3 family co-repressor, a WD repeat protein, and a zf- PHD finger (Clr6, Sds3, Pst1, Prw1, Png2 in Schizosaccharomyces pombe; Rpd3p, Sin3p, Ume1p, Pho23p, Sap30p, Sds3p, Cti6p, Rxt2p, Rxt3p, Dep1p, Ume6p and Ash1p in Saccharomyces cerevisiae). (Gene Ontology, GO_0033698)
Set type: cellular component
Association: protein-cellular component associations from automated text-mining of biomedical literature
Measurement: association by text-mining

Genes (43):
SUDS3, SETD2, ISCA2, SETD1A, ISYNA1, BHLHE22, SAP30, HDAC9, SIRT7, SIRT4, SIRT5, H3-7, H3-3A, H3-3B, SIRT6, SETD7, SIRT2, SIRT3, SUPT4H1, POLR2A, FOXG1, SIRT1, H4C6, H4C1, H4C3,
H4C15, H4C14, H4C4, H4C5, H4C12, H4C11, H4C9, H4C8, H4C2, H4C16, H4C13, SLC1A3, H2AC20, H2AC18, H2AC19, HDAC3, POLI, KAT5
